# phospholipid translocation (GO:0045332)

Organism: Caenorhabditis elegans
Source: WormEnrichr library GO Biological Process GeneRIF Predicted zscore
Set type: genes predicted for the term from their co-expression with genes already linked to it

Genes (200):
bath-40, unc-73, let-765, rimb-1, twk-2, aakg-1, imph-1, phkb-1, piki-1, C36B1.9, zfp-1, egl-10, klp-4, hgap-2, pde-2, rle-1, xrn-1, ptpn-22, T28D6.5, agef-1, nhr-27, dnj-25, sam-10, mig-38, lin-14,
tent-5, pis-1, tub-2, klf-1, R148.3, sea-2, rbf-1, dapk-1, unc-13, plx-1, lev-10, mpz-1, unc-16, pitr-1, unc-18, unc-10, tbc-14, nkb-1, M03C11.3, tax-6, glt-4, Y71G12B.13, pcf-11, aex-3, F22G12.4,
unc-2, pad-1, scpr-1, ida-1, epg-5, T04C9.1, fnip-2, Y55B1AR.2, K09F6.9, gck-4, cdk-12, dyn-1, ipla-2, hum-1, zfh-2, scrm-1, denn-4, Y105C5A.15, gem-1, rabx-5, atx-2, eat-17, xbx-5, dhhc-8, chc-1,
cyld-1, rpm-1, toe-4, bris-1, daf-5, Y39A1A.22, vps-50, daf-8, dgk-5, dock-11, unc-53, gcy-28, K09F6.10, pifk-1A, hecd-1, rbc-2, dkf-2, pod-2, pkc-1, C01F1.6, hpo-11, Y75B8A.13, pqn-87, gap-1, Y17G7B.21,
lip-1, adm-2, ilcr-1, qui-1, mef-2, cdap-2, mgl-2, tbc-17, tsg-101, trpp-8, mbl-1, nhr-88, C34F6.10, clp-4, R04E5.8, unc-11, lst-6, frm-7, ZK688.5, sax-7, Y71G10AR.4, daf-4, egl-8, grk-2, ogdh-1,
F28C1.3, larp-1, ttc-7, pod-1, kcc-2, pld-1, cest-26, lin-45, tftc-1, ppk-3, wdfy-3, unc-79, gpcp-1, nhr-6, par-1, ddl-2, scav-2, B0546.3, ego-2, pde-3, phkg-1, plc-1, lin-59, Y92H12A.5, itsn-1,
bar-1, zoo-1, egl-4, F32B5.7, rde-12, nep-2, unc-34, pmr-1, F56C9.10, mtm-10, unc-116, dgk-1, akap-1, sec-16A.1, unc-33, sma-9, mca-3, hif-1, btbd-10, dgk-4, nxf-1, lfi-1, ncr-1, olrn-1, Y50D7A.8,
gpb-1, tsct-2, cdh-1, eat-6, Y54G2A.26, camt-1, nte-1, hda-4, T28B11.1, skn-1, daf-2, W09D10.4, vhp-1, mnk-1, nhl-2, unc-26, F53C11.5, dnbp-1, nrx-1, cebp-1, rbc-1, pde-6, psme-4, ZK121.2, F55F10.1
